Gene list: MP_ABNORMAL_PLURIPOTENT_PRECURSOR_CELL_MORPHOLOGY
Species: Mus musculus
Database: MSigDB 2026.2.Mm, Mammalian Phenotype Ontology
Description: any structural anomaly of the cells that give rise to most types of cells necessary for fetal development
Exact source: MP:0002399

Members (41):
- Arid1a (AT-rich interaction domain 1A)
- Cited2 (Cbp/p300-interacting transactivator, with Glu/Asp-rich carboxy-terminal domain, 2)
- Cstf2 (cleavage stimulation factor, 3' pre-RNA subunit 2)
- Ddx18 (DEAD box helicase 18)
- Edn3 (endothelin 3)
- Efnb2 (ephrin B2)
- Ets1 (Ets proto-oncogene 1, transcription factor)
- Fgfr1 (fibroblast growth factor receptor 1)
- Foxc2 (forkhead box C2)
- Fscn1 (fascin actin-bundling protein 1)
- Gbx2 (gastrulation brain homeobox 2)
- Gli3 (GLI-Kruppel family member GLI3)
- Hhat (hedgehog acyltransferase)
- Hsd17b12 (hydroxysteroid (17-beta) dehydrogenase 12)
- Kdr (kinase insert domain protein receptor)
- Kifbp (kinesin family binding protein)
- Kit (Kit proto-oncogene receptor tyrosine kinase)
- Kitl (kit ligand)
- Ltbp1 (latent transforming growth factor beta binding protein 1)
- Med23 (mediator complex subunit 23)
- Mga (MAX gene associated)
- Mrtfb (myocardin related transcription factor B)
- Nedd4 (neural precursor cell expressed, developmentally down-regulated 4)
- Nf1 (neurofibromin 1)
- Pax9 (paired box 9)
- Pcgf6 (polycomb group ring finger 6)
- Pdgfra (platelet derived growth factor receptor, alpha polypeptide)
- Phox2b (paired-like homeobox 2b)
- Pknox1 (Pbx/knotted 1 homeobox)
- Pot1b (protection of telomeres 1B)
- Ptk7 (PTK7 protein tyrosine kinase 7)
- Ret (ret proto-oncogene)
- Rps7 (ribosomal protein S7)
- Rtel1 (regulator of telomere elongation helicase 1)
- Sh3pxd2b (SH3 and PX domains 2B)
- Six1 (sine oculis-related homeobox 1)
- Sox10 (SRY (sex determining region Y)-box 10)
- Tcof1 (treacle ribosome biogenesis factor 1)
- Zeb2 (zinc finger E-box binding homeobox 2)
- Zic2 (zinc finger protein of the cerebellum 2)
- Znhit2 (zinc finger, HIT domain containing 2)
